cleidocranial dysplasia
Xenopus tropicalis, Alliance of Genome Resources disease annotations

An osteochondrodysplasia that has material basis in mutations in the RUNX2 gene which results in undeveloped or absent located in clavicle along with delayed closing of fontanels in the located in skull.

Identifier: DOID:13994
Synonyms: CCD; CLCD1; cleidocranial digital dysostoses; cleidocranial digital dysostosis; cleidocranial dysostoses; cleidocranial dysostosis
Parent terms: is a autosomal dominant disease; is a osteochondrodysplasia; is a Craniofacial Abnormalities
Child terms with annotated genes: Yunis-Varon syndrome (1)
Evidence codes: IEA electronic annotation

Associated genes (7):
- alpi (alkaline phosphatase, intestinal, gene 1): implicated via orthology, IEA based on PHO8 (Sce)
- alpi.2 (alkaline phosphatase, intestinal, gene 2): implicated via orthology, IEA based on PHO8 (Sce)
- alpl (alkaline phosphatase, liver/bone/kidney): implicated via orthology, IEA based on PHO8 (Sce)
- cbfb (core-binding factor subunit beta): implicated via orthology, IEA based on Cbfb (Mmu)
- cebpb (CCAAT enhancer binding protein beta): implicated via orthology, IEA based on Cebpb (Mmu)
- msx2 (msh homeobox 2): implicated via orthology, IEA based on MSX2 (Hsa)
- runx2 (RUNX family transcription factor 2): implicated via orthology, IEA based on RUNX2 (Hsa), Runx2 (Mmu)

Further genes annotated to more specific terms (1):
fig4
